Organism: Aspergillus nidulans FGSC A4
Source: Gene Ontology annotations
Aspect: molecular function
Evidence codes: IEA electronic annotation

Genes annotated directly (1):
- ornA: enables, IEA

GO term: L-glutamate N-acetyltransferase activity, acting on acetyl-L-ornithine as donor
Catalysis of the reaction: N2-acetyl-L-ornithine + L-glutamate = N-acetyl-L-glutamate + L-ornithine.
Identifier: GO:0004358
Synonyms: 2-N-acetyl-L-ornithine:L-glutamate N-acetyltransferase activity; acetyl-L-glutamate:acetyl-L-ornithine transacetylase activity; acetylglutamate-acetylornithine transacetylase activity; acetylglutamic-acetylornithine transacetylase activity; acetylornithine glutamate acetyltransferase activity; alpha-N-acetyl-L-ornithine:L-glutamate N-acetyltransferase activity
Parent terms: is a L-amino-acid N-acetyltransferase activity
